germ-line stem cell division
Xenopus tropicalis, Gene Ontology annotations

The self-renewing division of a germline stem cell to produce a daughter stem cell and a daughter germ cell, which will divide to form the gametes.

Identifier: GO:0042078
Synonyms: germ-line stem cell renewal
Parent terms: is a stem cell division; part of germ cell development
Aspect: biological process
Evidence codes: IBA biological aspect of ancestor

Genes annotated directly (1):
- tdrd12 (tudor domain containing 12): involved in, IBA
